GO term: ATP-dependent diacylglycerol kinase activity
Species: Candidozyma auris
Database: Gene Ontology annotations
Description: Catalysis of the reaction: a 1,2-diacyl-sn-glycerol + ATP = a 1,2-diacyl-sn-glycero-3-phosphate + ADP + H+.
Identifier: GO:0004143
Synonyms: diacylglycerol kinase activity (ATP)
Parent terms: is a lipid kinase activity; is a phosphotransferase activity, alcohol group as acceptor
Aspect: molecular function
Evidence codes: IEA electronic annotation

Genes annotated directly (3):
- B9J08_003324: enables, IEA
- CJI97_000324: enables, IEA
- CJI97_002715: enables, IEA
